Organism: Mus musculus
Source: Alliance of Genome Resources curated wild-type expression
Aspect: anatomical structure

Genes expressed here (1):
- Nr2f2 (nuclear receptor subfamily 2, group F, member 2): (TS28, immunohistochemistry) PMID:37576598

Structure: glymphatic system
Identifier: EMAPA:37872
Parent terms: part of nervous system
